regulation of cyclin-dependent protein serine/threonine kinase activity
Arabidopsis thaliana, Gene Ontology annotations

Any process that modulates the frequency, rate or extent of cyclin-dependent protein serine/threonine kinase activity.

Identifier: GO:0000079
Synonyms: regulation of CDK activity
Parent terms: is a regulation of protein serine/threonine kinase activity
Aspect: biological process
Evidence codes: ISS sequence or structural similarity

Genes annotated directly (2):
- AT5G06830 (uncharacterized protein): involved in, ISS
- AT4G36390 (Methylthiotransferase): involved in, ISS
